# prostaglandin secretion

Organism: Bos taurus
Source: Gene Ontology annotations
Aspect: biological process
Evidence codes: IEA electronic annotation; ISS sequence or structural similarity

The regulated release of a prostaglandin, any of a group of biologically active metabolites which contain a cyclopentane ring, from a cell or a tissue.

Genes annotated directly (2):
- LEP (leptin): involved in, IEA; ISS
- NOS2 (nitric oxide synthase 2): involved in, ISS

Identifier: GO:0032310
Parent terms: is a prostaglandin transport; is a signal release; is a icosanoid secretion; is a lipid export from cell
